# GOMF_ZINC_PROTON_ANTIPORTER_ACTIVITY

Organism: Mus musculus
Source: MSigDB 2026.2.Mm, GO molecular function

zinc:proton antiporter activity

Members (7):
Slc11a1, Slc30a1, Slc30a2, Slc30a3, Slc30a5, Slc30a8, Slc30a9

Exact source: GO:0140826
